ischemia
Caenorhabditis elegans, Alliance of Genome Resources disease annotations

A vascular disease that is characterized by a restriction in blood supply to tissues.

Identifier: DOID:326
Synonyms: ischemias
Parent terms: is a vascular disease; is a Pathologic Processes
Child terms with annotated genes: limb ischemia (6); retinal ischemia (6); brain ischemia (472); Reperfusion Injury (171); Myocardial Ischemia (371)
Further genes annotated only to more specific terms: 495
Evidence codes: IEA electronic annotation; IMP mutant phenotype

Associated genes (253):
- aagr-2: marker via orthology, IEA based on Si (Rno)
- aap-1: marker via orthology, IEA based on Pik3r1 (Rno)
- acn-1: marker via orthology, IEA based on Ace (Rno)
- ador-1: implicated via orthology, IEA based on Adora2a (Rno)
- ahr-1: marker via orthology, IEA based on Ahr (Rno)
- akt-1 (Serine/threonine-protein kinase akt-1): implicated via orthology, IEA based on Akt2 (Rno)
- akt-2: implicated via orthology, IEA based on Akt2 (Rno)
- aldo-1: marker via orthology, IEA based on Aldoa (Rno)
- aldo-2: marker via orthology, IEA based on Aldoa (Rno)
- ama-1: marker via orthology, IEA based on Polr2a (Rno)
- anmt-1: marker via orthology, IEA based on PNMT (Hsa)
- anmt-2: marker via orthology, IEA based on PNMT (Hsa)
- argn-1: marker via orthology, IEA based on Arg1 (Rno)
- atg-5: marker via orthology, IEA based on Atg5 (Rno)
- bag-1: implicated via orthology, IEA based on Bag1 (Rno)
- bec-1: marker via orthology, IEA based on Becn1 (Rno)
- bir-1: implicated via orthology, IEA based on Birc5 (Rno)
- bir-2: implicated via orthology, IEA based on Birc5 (Rno)
- C05C9.1: marker via orthology, IEA based on Lbp (Rno)
- C06E8.5: marker via orthology, IEA based on Lbp (Rno)
- C32F10.8: marker via orthology, IEA based on Gpt (Rno)
- C35A11.4: marker via orthology, IEA based on Slc2a1 (Rno), Slc2a3 (Rno)
- C48E7.6: marker via orthology, IEA based on Cspg4 (Rno)
- C54G4.4: marker via orthology, IEA based on Cd55 (Rno)
- cat-2: marker via orthology, IEA based on TH (Hsa)
- cat-4: marker via orthology, IEA based on Gch1 (Rno)
- cav-1 (Caveolin;Caveolin-1): marker via orthology, IEA based on Cav1 (Rno)
- cbp-1: marker via orthology, IEA based on Ep300 (Rno)
- cdap-2: marker via orthology, IEA based on Cd2ap (Rno)
- cdc-42: implicated via orthology, IEA based on Cdc42 (Rno)
- cdk-5: implicated via orthology, IEA based on Cdk5 (Rno)
- cdka-1: marker via orthology, IEA based on Cdk5r1 (Rno)
- ced-3: marker via orthology, IEA based on Casp3 (Rno), Casp6 (Rno) | implicated via orthology, IEA based on Casp3 (Rno)
- cki-1: marker via orthology, IEA based on Cdkn1b (Rno)
- cki-2: marker via orthology, IEA based on Cdkn1b (Rno)
- cnp-2: marker via orthology, IEA based on Muc1 (Rno)
- cpr-1: marker via orthology, IEA based on Ctsb (Rno)
- cpr-2: marker via orthology, IEA based on Ctsb (Rno)
- cpr-3 (Cathepsin B-like cysteine proteinase 3): marker via orthology, IEA based on Ctsb (Rno)
- cpr-4: marker via orthology, IEA based on Ctsb (Rno)
- cpr-5: marker via orthology, IEA based on Ctsb (Rno)
- cpr-6: marker via orthology, IEA based on Ctsb (Rno)
- cpr-8: marker via orthology, IEA based on Ctsb (Rno)
- cpr-9: marker via orthology, IEA based on Ctsb (Rno)
- cri-2: marker via orthology, IEA based on Timp3 (Rno)
- ctl-1: implicated via orthology, IEA based on Cat (Rno)
- ctl-2: implicated via orthology, IEA based on Cat (Rno)
- ctl-3: implicated via orthology, IEA based on Cat (Rno)
- ctns-1: implicated via orthology, IEA based on ERS1 (Sce)
- cyb-2.1: marker via orthology, IEA based on Ccnb1 (Rno)
- cyb-2.2: marker via orthology, IEA based on Ccnb1 (Rno)
- cyd-1: marker via orthology, IEA based on Ccnd1 (Rno)
- cye-1 (G1/S-specific cyclin-E): marker via orthology, IEA based on Ccne1 (Rno)
- cyp-13A1: implicated via orthology, IEA based on Tbxas1 (Rno)
- cyp-13A10: implicated via orthology, IEA based on Tbxas1 (Rno)
- cyp-13A11: implicated via orthology, IEA based on Tbxas1 (Rno)
- cyp-13A12: implicated via orthology, IEA based on Tbxas1 (Rno)
- cyp-13A2: implicated via orthology, IEA based on Tbxas1 (Rno)
- cyp-13A3: implicated via orthology, IEA based on Tbxas1 (Rno)
- cyp-13A4: implicated via orthology, IEA based on Tbxas1 (Rno)
- cyp-13A5: implicated via orthology, IEA based on Tbxas1 (Rno)
- cyp-13A6: implicated via orthology, IEA based on Tbxas1 (Rno)
- cyp-13A7 (Putative cytochrome P450 CYP13A7): implicated via orthology, IEA based on Tbxas1 (Rno)
- cyp-13A8 (Putative cytochrome P450 CYP13A8): implicated via orthology, IEA based on Tbxas1 (Rno)
- cyp-13B1: implicated via orthology, IEA based on Tbxas1 (Rno)
- cyp-13B2: implicated via orthology, IEA based on Tbxas1 (Rno)
- cyp-14A1: marker via orthology, IEA based on Cyp2e1 (Rno)
- cyp-14A2: marker via orthology, IEA based on Cyp2e1 (Rno)
- cyp-14A4: marker via orthology, IEA based on Cyp2e1 (Rno)
- cyp-14A5: marker via orthology, IEA based on Cyp2e1 (Rno)
- cyp-23A1: marker via orthology, IEA based on Cyp2e1 (Rno)
- cyp-25A2 (Cytochrome P450): implicated via orthology, IEA based on Tbxas1 (Rno)
- cyp-29A3: marker via orthology, IEA based on Cyp19a1 (Rno)
- cyp-33A1: marker via orthology, IEA based on Cyp2e1 (Rno)
- cyp-33B1: marker via orthology, IEA based on Cyp2e1 (Rno)
- cyp-33C1: marker via orthology, IEA based on Cyp2e1 (Rno)
- cyp-33C11: marker via orthology, IEA based on Cyp2e1 (Rno)
- cyp-33C12: marker via orthology, IEA based on Cyp2e1 (Rno)
- cyp-33C2: marker via orthology, IEA based on Cyp2e1 (Rno)
- cyp-33C3: marker via orthology, IEA based on Cyp2e1 (Rno)
- cyp-33C4: marker via orthology, IEA based on Cyp2e1 (Rno)
- cyp-33C5: marker via orthology, IEA based on Cyp2e1 (Rno)
- cyp-33C6: marker via orthology, IEA based on Cyp2e1 (Rno)
- cyp-33C7: marker via orthology, IEA based on Cyp2e1 (Rno)
- cyp-33C8: marker via orthology, IEA based on Cyp2e1 (Rno)
- cyp-33C9: marker via orthology, IEA based on Cyp2e1 (Rno)
- cyp-33E1: marker via orthology, IEA based on Cyp2e1 (Rno)
- cyp-33E2: marker via orthology, IEA based on Cyp2e1 (Rno)
- cyp-34A1: marker via orthology, IEA based on Cyp2e1 (Rno)
- cyp-34A10: marker via orthology, IEA based on Cyp2e1 (Rno)
- cyp-34A2: marker via orthology, IEA based on Cyp2e1 (Rno)
- cyp-34A5: marker via orthology, IEA based on Cyp2e1 (Rno)
- cyp-34A6: marker via orthology, IEA based on Cyp2e1 (Rno)
- cyp-34A7: marker via orthology, IEA based on Cyp2e1 (Rno)
- cyp-34A8: marker via orthology, IEA based on Cyp2e1 (Rno)
- cyp-34A9: marker via orthology, IEA based on Cyp2e1 (Rno)
- cyp-35A1: marker via orthology, IEA based on Cyp2e1 (Rno)
- cyp-35A2 (CYtochrome P450 family): marker via orthology, IEA based on Cyp2e1 (Rno)
- cyp-35A3: marker via orthology, IEA based on Cyp2e1 (Rno)
- cyp-35A4: marker via orthology, IEA based on Cyp2e1 (Rno)
- cyp-35A5 (CYtochrome P450 family): marker via orthology, IEA based on Cyp2e1 (Rno)
- cyp-35B1: marker via orthology, IEA based on Cyp2e1 (Rno)
- cyp-35B2: marker via orthology, IEA based on Cyp2e1 (Rno)
- cyp-35B3: marker via orthology, IEA based on Cyp2e1 (Rno)
- cyp-35C1: marker via orthology, IEA based on Cyp2e1 (Rno)
- cyp-35D1: marker via orthology, IEA based on Cyp2e1 (Rno)
- cyp-36A1: marker via orthology, IEA based on Cyp2e1 (Rno)
- dach-1: marker via orthology, IEA based on Cyp2e1 (Rno)
- daf-18 (Phosphatidylinositol 3,4,5-trisphosphate 3-phosphatase and dual-specificity protein phosphatase daf-18): implicated via orthology, IEA based on Pten (Rno)
- daf-4: marker via orthology, IEA based on Tgfbr2 (Rno)
- daf-9: marker via orthology, IEA based on Cyp2e1 (Rno)
- dbl-1: marker via orthology, IEA based on Bmp6 (Rno)
- eef-2 (Elongation factor 2): marker via orthology, IEA based on Eef2 (Rno)
- egl-3: marker via orthology, IEA based on Pcsk2 (Rno)
- egrh-1: marker via orthology, IEA based on Egr1 (Rno)
- egrh-2: marker via orthology, IEA based on Egr1 (Rno)
- eif-2alpha: implicated via orthology, IEA based on Eif2s1 (Rno)
- enol-1: implicated via orthology, IEA based on Eno2 (Rno)
- ensh-1: implicated via orthology, IEA based on Angpt2 (Rno)
- ercc-1: implicated via orthology, IEA based on Ercc1 (Rno)
- exo-3: marker via orthology, IEA based on Apex1 (Rno)
- F01G10.10: marker via orthology, IEA based on Lbp (Rno)
- F11E6.8: marker via orthology, IEA based on Met (Rno)
- F15E6.6: marker via orthology, IEA based on Xdh (Rno)
- F21G4.1: marker via orthology, IEA based on Slco1b2 (Rno)
- F32H5.1: marker via orthology, IEA based on Ctsb (Rno)
- F47E1.2: marker via orthology, IEA based on Slco1b2 (Rno)
- F47E1.4: marker via orthology, IEA based on Slco1b2 (Rno)
- F53H8.3: marker via orthology, IEA based on Slc2a1 (Rno), Slc2a3 (Rno)
- F58F12.1: marker via orthology, IEA based on Atp5f1d (Rno)
- fdgt-1: marker via orthology, IEA based on Slc2a1 (Rno), Slc2a3 (Rno)
- gad-3: marker via orthology, IEA based on Xdh (Rno)
- gck-4: marker via orthology, IEA based on Slk (Rno)
- gdh-1: marker via orthology, IEA based on Glud1 (Rno)
- glb-14: implicated via orthology, IEA based on MB (Hsa)
- glb-34: implicated via orthology, IEA based on MB (Hsa)
- gldi-2: marker via orthology, IEA based on Ldlr (Rno)
- glr-1: implicated via orthology, IEA based on Grik2 (Rno) | marker via orthology, IEA based on Gria1 (Rno)
- glr-2: marker via orthology, IEA based on Gria1 (Rno)
- glr-3: marker via orthology, IEA based on Gria1 (Rno)
- gon-2 (LSDAT_euk domain-containing protein;Transient receptor potential channel): marker via orthology, IEA based on Trpm7 (Rno)
- gpa-16 (Guanine nucleotide-binding protein alpha-16 subunit): marker via orthology, IEA based on Gnai2 (Rno), Gnai3 (Rno)
- gpa-4 (Guanine nucleotide-binding protein alpha-4 subunit): marker via orthology, IEA based on Gnai3 (Rno)
- gpd-1: marker via orthology, IEA based on Gapdh (Rno)
- gpd-2: marker via orthology, IEA based on Gapdh (Rno)
- gpd-3: marker via orthology, IEA based on Gapdh (Rno)
- gpd-4 (Glyceraldehyde-3-phosphate dehydrogenase 4): marker via orthology, IEA based on Gapdh (Rno)
- gpx-3: implicated via orthology, IEA based on GPX3 (Hsa)
- gpx-4: implicated via orthology, IEA based on GPX3 (Hsa)
- gpx-5: implicated via orthology, IEA based on GPX3 (Hsa)
- gsr-1: marker via orthology, IEA based on Gsr (Rno)
- gta-1: implicated via orthology, IEA based on Abat (Rno)
- gtl-1 (TRPM SLOG domain-containing protein): marker via orthology, IEA based on Trpm7 (Rno)
- gtl-2: marker via orthology, IEA based on Trpm7 (Rno)
- hif-1: marker via orthology, IEA based on Epas1 (Rno), Hif1a (Rno) | implicated via orthology, IEA based on Hif1a (Rno)
- hmg-1.2: marker via orthology, IEA based on Hmgb1 (Rno)
- hmg-5: implicated via orthology, IEA based on Tfam (Rno)
- hmgr-1: implicated via orthology, IEA based on Hmgcr (Rno)
- hsp-1: marker via orthology, IEA based on HSPA1B (Hsa), Hspa1a (Rno)
- hsp-3: implicated via orthology, IEA based on Hspa5 (Rno)
- hsp-4: implicated via orthology, IEA based on Hspa5 (Rno)
- irk-3 (IRK_C domain-containing protein;Inward rectifier potassium channel C-terminal domain-containing protein): implicated via orthology, IEA based on Kcnj8 (Rno)
- jnk-1: implicated via orthology, IEA based on Mapk8 (Rno)
- K03B8.6: implicated via orthology, IEA based on Mmp9 (Rno)
- kcnl-1: implicated via orthology, IEA based on Kcnn4 (Rno)
- kcnl-3: implicated via orthology, IEA based on Kcnn4 (Rno)
- kcnl-4 (Calmodulin-binding domain-containing protein): implicated via orthology, IEA based on Kcnn4 (Rno)
- kin-32: marker via orthology, IEA based on Ptk2 (Rno) | implicated via orthology, IEA based on Ptk2b (Rno)
- lat-1: marker via orthology, IEA based on Adgrl1 (Rno), Adgrl3 (Rno)
- let-363: implicated via orthology, IEA based on Mtor (Rno)
- let-526: implicated via orthology, IEA based on Arid1b (Rno)
- let-756: implicated via orthology, IEA based on FGF1 (Hsa), Fgf1 (Rno)
- lgg-2 (Protein lgg;Protein lgg-2): marker via orthology, IEA based on Map1lc3a (Rno)
- lonp-1: implicated via orthology, IEA based on Lonp1 (Rno)
- manf-1: marker via orthology, IEA based on Manf (Rno)
- mec-4: implicated, IMP PMID:15543143
- mlt-7: marker via orthology, IEA based on Mpo (Rno)
- mrp-5: marker via orthology, IEA based on Abcc5 (Rno)
- mthf-1: implicated via orthology, IEA based on MTHFR (Hsa)
- ncx-1: marker via orthology, IEA based on Slc8a1 (Rno), Slc8a2 (Rno), Slc8a3 (Rno)
- ncx-2: marker via orthology, IEA based on Slc8a1 (Rno), Slc8a2 (Rno), Slc8a3 (Rno)
- nhr-159: marker via orthology, IEA based on Nr1h4 (Rno)
- nhr-188 (Nuclear Hormone Receptor family): marker via orthology, IEA based on Nr1h4 (Rno)
- nhr-189: marker via orthology, IEA based on Nr1h4 (Rno)
- nhr-253: marker via orthology, IEA based on Nr1h4 (Rno)
- nhx-1: implicated via orthology, IEA based on Slc9a1 (Rno)
- nmr-2: marker via orthology, IEA based on Grin2a (Rno), Grin2b (Rno)
- npr-24: marker via orthology, IEA based on Oprm1 (Rno)
- ntc-1: implicated via orthology, IEA based on Oxt (Rno)
- oga-1: implicated via orthology, IEA based on Oga (Rno)
- parg-1: implicated via orthology, IEA based on Parg (Rno)
- parg-2: implicated via orthology, IEA based on Parg (Rno)
- parp-1 (Poly): marker via orthology, IEA based on Parp1 (Rno)
- pat-2 (Integrin alpha pat-2): implicated via orthology, IEA based on Itga2b (Rno), Itgav (Rno)
- pat-3: implicated via orthology, IEA based on Itgb3 (Rno)
- pbo-4: implicated via orthology, IEA based on Slc9a1 (Rno)
- pek-1: implicated via orthology, IEA based on Eif2ak3 (Rno)
- pkc-2: marker via orthology, IEA based on Prkca (Rno)
- pld-1: marker via orthology, IEA based on Pld2 (Rno)
- pyk-1: marker via orthology, IEA based on Pklr (Rno)
- qui-1: marker via orthology, IEA based on Apaf1 (Rno)
- R02F2.1: marker via orthology, IEA based on Ccng1 (Rno)
- R09B5.11: marker via orthology, IEA based on Slc2a1 (Rno), Slc2a3 (Rno)
- rme-2: implicated via orthology, IEA based on EGF (Hsa)
- ser-4 (G-protein coupled receptors family 1 profile domain-containing protein): marker via orthology, IEA based on Htr1b (Rno)
- sfa-1: implicated via orthology, IEA based on Sf1 (Rno)
- siah-1: marker via orthology, IEA based on Siah1 (Rno)
- skpo-1: marker via orthology, IEA based on Mpo (Rno)
- skpo-2: marker via orthology, IEA based on Mpo (Rno)
- sly-1: marker via orthology, IEA based on Scfd1 (Rno)
- sod-2: implicated via orthology, IEA based on SOD2 (Hsa) | marker via orthology, IEA based on Sod2 (Rno)
- sod-3: marker via orthology, IEA based on Sod2 (Rno) | implicated via orthology, IEA based on SOD2 (Hsa)
- src-1: marker via orthology, IEA based on Src (Rno)
- src-2: marker via orthology, IEA based on Src (Rno)
- srp-2: implicated via orthology, IEA based on SERPING1 (Hsa), Serpine1 (Rno) | marker via orthology, IEA based on Agt (Rno), Serpinc1 (Rno), Serpine2 (Rno)
- srp-6: marker via orthology, IEA based on Agt (Rno), Serpinc1 (Rno) | implicated via orthology, IEA based on SERPING1 (Hsa)
- srp-7 (Serpin domain-containing protein): implicated via orthology, IEA based on SERPING1 (Hsa) | marker via orthology, IEA based on Agt (Rno), Serpinc1 (Rno)
- srp-8: marker via orthology, IEA based on Agt (Rno), Serpinc1 (Rno), Serpine2 (Rno) | implicated via orthology, IEA based on SERPING1 (Hsa)
- ssu-1: marker via orthology, IEA based on Sult1e1 (Rno)
- sta-1: marker via orthology, IEA based on Stat1 (Rno), Stat5a (Rno), Stat5b (Rno), Stat6 (Rno) | implicated via orthology, IEA based on Stat1 (Rno)
- T15B7.1: implicated via orthology, IEA based on ANGPT1 (Hsa)
- T19C3.5: marker via orthology, IEA based on Lbp (Rno)
- tax-6 (Serine/threonine-protein phosphatase 2B catalytic subunit): implicated via orthology, IEA based on Ppp3ca (Rno)
- tol-1 (TIR domain-containing protein): marker via orthology, IEA based on Tlr4 (Rno)
- trx-1: marker via orthology, IEA based on Txn1 (Rno)
- trx-2 (Thioredoxin;putative thioredoxin-2): marker via orthology, IEA based on Txn2 (Rno)
- trx-4: marker via orthology, IEA based on Txn1 (Rno)
- trxr-1: marker via orthology, IEA based on Txnrd1 (Rno)
- trxr-2: marker via orthology, IEA based on Txnrd2 (Rno)
- ttm-1: marker via orthology, IEA based on Slc30a4 (Rno)
- unc-16: implicated via orthology, IEA based on Mapk8ip3 (Rno)
- unc-40: marker via orthology, IEA based on Dcc (Rno)
- vab-1: implicated via orthology, IEA based on Epha2 (Rno)
- ver-1: marker via orthology, IEA based on Kdr (Rno), Kit (Rno)
- ver-3: marker via orthology, IEA based on Kdr (Rno), Kit (Rno)
- ver-4: marker via orthology, IEA based on Kdr (Rno), Kit (Rno)
- W01A8.8 (DUF19 domain-containing protein): marker via orthology, IEA based on Stc1 (Rno), Stc2 (Rno)
- W01C8.5: marker via orthology, IEA based on Thbd (Rno)
- W07B8.4: marker via orthology, IEA based on Ctsb (Rno)
- W08F4.3: implicated via orthology, IEA based on Sigmar1 (Rno)
- wht-2: marker via orthology, IEA based on Abcg2 (Rno)
- wht-3: marker via orthology, IEA based on Abcg2 (Rno)
- wht-6: marker via orthology, IEA based on Abcg2 (Rno)
- wht-8: marker via orthology, IEA based on Abcg2 (Rno)
- xdh-1: marker via orthology, IEA based on Xdh (Rno)
- Y32F6B.1: marker via orthology, IEA based on Slco1b2 (Rno)
- Y37A1A.3: marker via orthology, IEA based on Slc2a1 (Rno), Slc2a3 (Rno)
- ZK563.2: marker via orthology, IEA based on Slc34a1 (Rno)
- zmp-2: implicated via orthology, IEA based on Mmp9 (Rno)
- zmp-3: implicated via orthology, IEA based on Mmp9 (Rno)
- zmp-5: marker via orthology, IEA based on Mmp3 (Rno) | implicated via orthology, IEA based on Mmp14 (Rno)
- zmp-6: marker via orthology, IEA based on Mmp3 (Rno)
- zoo-1: marker via orthology, IEA based on Tjp1 (Rno)
